protein localization to nuclear periphery
Drosophila melanogaster, Gene Ontology annotations

A process in which a protein is transported to, or maintained in, a location within the nuclear periphery.

Identifier: GO:1990139
Parent terms: is a protein localization to nucleus
Aspect: biological process
Evidence codes: IMP mutant phenotype

Genes annotated directly (1):
- nxf2 (nuclear RNA export factor 2): involved in, IMP PMID:34337769
